Organism: Caenorhabditis elegans
Source: WormEnrichr library GO Cellular Component GeneRIF Predicted zscore
Set type: genes predicted for the term from their co-expression with genes already linked to it

Genes (200):
acs-5, ptr-21, rig-6, ptc-3, alp-1, pes-7, unc-116, hir-1, vha-6, tag-297, cst-2, ifb-2, R07E3.1, maph-1.1, pcp-2, mct-4, T04B8.5, apa-2, T03D8.6, unc-52, hrg-11.3, ifd-1, unc-53, C01B9.1, T21B6.3,
C14H10.3, C01B10.11, eps-8, F56F10.1, trak-1, pcp-3, K03B8.6, math-26, T16G12.1, ucr-2.2, gly-6, myrf-1, lin-14, ace-2, hlb-1, ptr-11, alh-3, dhcr-24, par-1, inx-16, sca-1, strt-10, pat-12, ptr-1, wdr-62,
myo-3, rskn-2, mlt-8, nep-2, T23E7.2, adt-2, test-1, vha-20, H43E16.1, ncx-2, Y54F10AM.8, fbl-1, apy-1, eat-6, F36G3.1, xdh-1, tyr-6, smp-2, R09H10.5, ampd-1, pept-1, tln-1, scav-1, cfh-1, mca-3,
sdha-1, tag-123, vha-15, mup-4, grh-1, dpyd-1, eat-17, C09F9.2, mlc-1, lec-1, nhr-41, irg-7, lev-11, ifa-1, tub-2, math-4, F53B3.6, nhx-2, C18B2.5, nrfl-1, bar-1, mua-3, ifb-1, nep-22, atn-1,
mct-3, tmem-24, Y16B4A.2, dpy-18, bbln-1, pho-1, sptl-2, deb-1, dsc-4, haf-4, bli-3, T19D12.1, mbl-1, got-1.2, vha-12, dre-1, acy-3, inx-13, let-2, gldi-9, dct-6, kin-2, F55H12.3, gei-1, F54D1.6,
csq-1, pcp-1, pan-1, ptr-14, vha-16, haf-9, nkb-3, act-5, aagr-4, fut-8, klp-4, gon-1, C14B9.2, bcat-1, unc-82, F09B12.3, ketn-1, dec-7, elo-3, ncs-2, ctsa-3.1, mans-2, ctsa-2, oac-46, cpna-1,
col-166, F07A11.4, C37C3.2, nra-4, hum-6, acn-1, emb-9, let-805, hpo-34, vha-5, ifp-1, ifo-1, ceh-18, cor-1, gas-1, nhl-1, zoo-1, spin-1, kcc-1, eef-1A.2, fdgt-1, bcf-1, gly-5, itx-1, nhx-8,
tsp-14, Y65B4BL.1, F14B8.5, mrp-1, glt-1, shn-1, pqn-35, hda-4, fln-2, hyl-2, AC3.5, dapk-1, blmp-1, pat-2, nep-17, mig-6, vab-19, C05D12.3, vha-11, tdo-2, phy-2, tax-6, dnbp-1, F21C10.7, nkb-1

Gene set: intermediate filament cytoskeleton (GO:0045111)
